Factor: HMBOX1 (homeobox containing 1)
Species: Homo sapiens
Database: ChIP-Atlas target genes
Method: ChIP-seq peaks within 1 kb of the transcription start site, averaged over public experiments; at most 1,000 genes are listed

Genes ranked by mean peak score (1000):
CIZ1, ARHGEF6, VKORC1, RPLP1, PNISR, JMJD1C, RBPJ, DNAJB4, TAF11, ANKS1A, CDKAL1, CDKN2C, PLD1, EEF1E1, NCOA7, MSH5, CAPG, GPN2, GCN1, GPATCH3, RAB33B, SAMD3, CD80, TPM3, MTRNR2L2,
COX7A2L, MBNL1, CDK12, TAF3, MTRNR2L8, NBPF12, TIMM50, ACAD9, GRAP2, COMMD1, CCT4, SLC39A8, DHRS9, MS4A3, NBPF11, FRRS1, DENR, TRIM2, ERCC6L2, KDM4C, GRWD1, TMEM50B, RABGGTB, ATF7IP, AP2S1,
BTG2, SIRT4, FNBP1L, C8orf76, HVCN1, AHCYL1, CASP10, MILR1, USP6NL, YJU2, CDC5L, CD164, NPAT, ATM, NBR1, PSMD5, ARHGAP18, SYCP2L, FCRLA, PRDX1, TMEM167B, RPS11, GOLGA4, ARCN1, IFI16,
IL33R, TTC5, LYPLA2, NIPAL3, ZNF280A, XPOT, FDPS, TCP11L2, SLC25A19, ETFA, RNF10, TMEM209, UEVLD, RGPD2, RGPD1, RBM47, RAB3GAP1, LRRC27, ESYT1, N4BP2, NUP62CL, NT5C3A, DNAAF6, PSMC4, GAN,
ENSA, RAD23B, RAN, QRICH1, RND2, CEP57, SLC5A11, ERAP2, GPR183, PCK1, CNOT6L, MAP1LC3B2, SEMA4B, LIN28B, FAM13A, IL18RAP, CTNNA2, RPSA, ARF3, POLG, PPP1R13L, COX7A2, ENKUR, RBFOX2, TTC39A,
PAF1, ACTR8, SACK1A, RASSF6, MAPK14, EIF3H, ACAP2, UBA6, TRIM38, SLC35B1, RPL12, LRSAM1, H4C2, PFDN2, NIT1, SPHK2, RPL18, PNN, STXBP4, COX11, PSMA2, RNF43, GTPBP3, MAP2K2, ANO6,
POLG2, ANKFY1, PHF1, ACTR3, RPL10A, CMIP, DNAJC2, NFE2, ANKRD28, TMBIM1, TAS1R1, NOL9, ST6GAL1, RPS6, HEBP1, CYBRD1, POLR3E, NCOA4, RETSAT, MEF2C, PUF60, AGAP3, ALDH1A2, CCNL1, STYXL1,
SLC25A51, SETDB2, CAB39L, TM2D2, ADAM9, OR51T1, STAU2, PCNA, CDS2, ZNF165, SPTLC2, TIPIN, PEX11B, PKN2, CRKL, TSPAN14, NBPF1, CLCN3, H4C8, SYF2, UFL1, BTBD10, TUBGCP5, PPP4R3B, HNRNPM,
VRK2, ABCB8, XPC, LSM3, THADA, ASXL1, PRMT3, LSMEM1, CLDN12, MED13, NVL, COQ2, LUC7L2, PDCL3, ZNF816-ZNF321P, ZNF816, ERCC1, RNF183, IREB2, H2BC18, FAM222B, PAPSS2, TMEM18, RFFL, BACH1,
PIGV, ANKDD1B, NPM3, EHBP1L1, IL10RB, CRISP1, RPS19, GBF1, PEAK1, HMG20A, MARCHF7, SUPV3L1, ZZZ3, IVNS1ABP, ICAM2, RFK, WDR74, CHCHD2, CREM, SCAND3, MARCHF2, WDR73, ZSCAN31, KMT2B, ERGIC2,
ABT1, MACIR, THOC3, STAT6, HEPACAM2, POC1B-GALNT4, MOB1B, NBN, NEK7, TLE2, SLC25A11, RNF167, INTS7, DTL, TBX19, GABARAP, RALBP1, TMCO1, RFESD, RAD51, PSMD11, PBLD, HNRNPH3, USP12, XXYLT1,
KDM4A, SMG5, ZBED11, CYSTM1, SAMD4A, HK1, MARCHF6, B4GALT3, EDARADD, ZAR1L, BRCA2, BET1, ANKRD50, SOX6, SUPT5H, PROS1, NOP14, GRK4, SBNO1, CRYAB, DENND1B, SLC30A4, SUGP1, MAU2, ADAMTSL2,
DDAH2, BRD2, TRIM69, SLC22A23, ASH1L, STARD3NL, CAMSAP1, OTULIN, PTPN4, PIK3CG, BAIAP2, POLR1H, ATAD3A, SLC10A7, SEC22B, NARF, COASY, NDUFS5, HBD, SELENOI, ADGRF3, UBXN6, CTDSP1, NUP214, NBEAL2,
FAM135A, IBTK, STXBP6, SRCAP, LOC730183, SKA1, EXOSC9, FCER2, FCRLB, TP53RK, FBH1, CFAP418, SH3BP5L, ZC2HC1B, DHX9, PAN2, DRC4, MYBPHL, MUC1, UHRF2, SLC25A24, RB1CC1, CDC20, UPF3A, NAA38,
CYB5D1, TBL2, RNF145, ABRAXAS2, COQ9, CIAPIN1, NCAPG, PFDN1, USO1, BPHL, STRIP1, TTI2, AUNIP, LYPD4, HNRNPLL, CPQ, TEX261, CHAF1A, CIPC, GYPB, KCNMB3, SIKE1, EEIG1, ZNF841, ZNF397,
KLHL7, HSPA1L, HSPA1A, NAA35, RIF1, PRKCI, N4BP2L2, MINPP1, HSD17B14, PPP2R1A, PRRC1, SPG21, SIN3A, RAB11A, SLC35G2, SKA2, PRR11, PRAME, ZNF207, TRAPPC2, POLR1B, OFD1, USP4, ALKBH7, LIN37,
AIG1, NUP153, GYPA, SRPK1, LRRFIP2, EIF5, CTSC, TRMT1L, SWT1, CCDC12, XIAP, KRT36, SKA3, MRPL57, KCNRG, MRPL1, ZNF764, OIP5, NUSAP1, CHEK1, NUP155, LBR, VWA7, CSNK2A1, TLCD1,
TCAIM, PNPO, SELENOH, UQCRH, LRRC41, GYPE, ACOT7, PPOX, MICOS10-NBL1, MICOS10, PTPRC, ZNF775, TRMT10C, CORO2A, KNL1, C1GALT1, PPP2R5B, ANAPC15, TAF1D, RPL27A, BKGD, CLCF1, C3orf86P, PCCB, LAPTM5,
NDUFAB1, IER5, PSMB2, DCTN1, UBE4B, MIF, PRR3, GNL1, SESN2, RBM48, PEX1, MRPS18C, HELQ, UBE2D3, FSIP1, FNDC3B, YLPM1, RBMXL1, KYAT3, SOD2, CD55, SLC37A3, RAB5B, PTBP3, NOL8,
CENPP, FH, DUXB, ATP6V1B2, SRGAP2C, RUMY2, SRGAP2, RUMY1, TRMT61B, MMADHC, EIF4E, TANGO2, RFC5, FAM8A1, THAP7, RSPH14, CCNC, TPM1, MTMR10, MORC3, TBCE, MED24, PKM, DROSHA, C5orf22,
SPAG9, EPM2A, HEMGN, DYNLT4, BTBD19, POGLUT3, SLC9C2, LGALS12, CIAO2A, NOL11, ZNF143, GPC1, USP54, MND1, RUFY3, FER, AHNAK, H3C13, MRPL52, LMAN2L, RBM15, SERPINB6, FBRS, VIM, TIMM8A,
RAD54B, FSBP, TPP1, ZNF148, ITGAV, ECSIT, TAF1A, DDX21, CKLF-CMTM1, CKLF, TMUB2, KRTAP2-4, GNAI2, SEPSECS, CHMP3, SRGAP2B, MAPRE2, MAP2K5, RUMY4, RUMY3, MAST4, LYZ, SPDYC, NAT1, MDM2,
CAND1, TRIM39, RPS28, NDUFA7, NDUFA11, IMP3, SYNE3, DCAF8, C11orf24, RBBP5, XKRX, WDR44, SHF, SERPINB9, DENND4A, TANK, RAI14, AP1M1, PRPSAP1, LRRIQ4, CTH, COMMD3-BMI1, COMMD3, CEP350, CCT8,
CTNNBIP1, HMGB2, HEATR3, ANKS4B, BCL2L13, TOX4, TAB3, SDHD, RAB2B, SNX24, ZNF565, ZNF146, TMT1A, MRTFA, SUGCT, MPLKIP, SPAST, DENND5A, CYTH1, ATP5MC2, COQ10B, SESN1, MTRNR2L9, CEP57L1, SRSF10,
NFYC, NFKBIL1, ATP6V1G2, TMA16, OR52A1, DEFB124, ZFP41, KIFAP3, CCND3, ASAH2B, PLK3, LIMS1, GATAD2B, GTF3C2, MDM4, SAXO1, RRAGA, KGD4, KRTCAP3, SCAMP5, MAP3K2, TREML2, RNASE4, ANG, PTGDR2,
KHNYN, DAAM1, CBLN3, SYP, GGN, TPD52L1, OR1F1, KYAT1, RAB22A, PPIA, SACM1L, NLRP6, FBXO8, DMXL2, CEP44, AMPD3, SUCLG2, USP42, LIN54, ANKRD17, MST1, NACA, TMEM248, B3GALT4, RPAP3,
FAM124B, ARID5B, IFITM2, EBP, CNTRL, C5, MPV17, MKS1, DPP9, GPBP1L1, CD59, BTF3L4, ANTXR2, SPATC1L, VMAC, PTGES3, NSRP1, TBC1D5, RPL17-C18orf32, RPL17, GPSM2, NDUFS7, FOXRED2, ADK, ZBTB47,
SLC16A13, SLC25A37, CALU, RABGAP1L, CEP85, AFF4, GARIN1A, AQP10, TNRC6B, SPRTN, FAF1, EXOC8, CHCHD5, KMT5A, HIBADH, SMIM14, MRPL32, MATR3, COX18, ANXA11, ANXA1, TFPI, RNF125, RIPK1, MPC2,
DCAF6, TLE3, SPTSSA, PAM, FKBP8, BAG6, FAM76A, TFCP2, PA2G4, XRCC4, TMEM167A, SKIDA1, CD8A, NEK8, HDHD2, CAD, ACTL10, SLC15A4, CNEP1R1, ARMC12, ADARB1, ZNF790, ZNF345, TTC17, EEIG2,
C6orf89, UBAP1, GPBP1, SRBD1, DGAT1, PYROXD1, NUDT13, NFU1, GTF2F2, DKKL1, TUBA1B, ITFG2, DARS1, CDC42, ZNF529, SMIM10L1, PRH1-TAS2R14, MSH4, LRCH4, FBXO24, ZNF44, SSBP1, CD68, RBM4B, HERC1,
FOXK2, SMYD3, MAEL, ILDR2, CLIC1, PLSCR2, MAD1L1, FBXO4, MAGOH, CDC25C, SEPTIN7, MAGEA3, NDUFV3, IWS1, THAP5, SRP19, DNAJB9, TBL1X, NMNAT1, LZIC, HSD17B11, CEP85L, BANP, HEPH, PDE4DIP,
FOXO4, PURA, NRBF2, ZBTB4, SEC22C, POLR2A, NKTR, METTL9, TIPRL, PPP1R12B, PAXBP1, NFX1, ECHS1, WDR33, STAT3, STT3A, RNF41, TRIM37, TP53I3, RAB18, MCMBP, COPB2, PPIH, FBXO5, ZBTB3,
TSPYL6, TRIM6-TRIM34, TRIM6, RC3H2, H4C5, CSNK1G3, NDUFA9, AKAP3, CEP70, TATDN1, NDUFB9, KAZALD1, ETNPPL, UBP1, MANBA, AAAS, SNX13, DHX37, ZSCAN22, UBE2G1, ITPRIP, GTF2H4, CTDSPL2, PDCD6IP, NSFL1C,
HSBP1, CREB5, CIITA, H2AZ2, ADIPOR1, NFE2L2, AIFM1, VDAC3, MAT2B, EPB41, ATF2, ERMAP, CSDE1, CCNI, TXNDC17, PTRHD1, KIAA0753, CENPO, ZMYND8, MMS22L, GDF5, CEP250, RABEP2, CHD3, RNF111,
TXNDC2, NDEL1, LTO1, GSK3A, MAP3K14, EED, DOCK8, CTSH, HSPA4, C1orf54, EIF4A3, UBA1, TMEM123, TLL2, HSPH1, ASB8, NAXE, JOSD2, AHI1, PEX6, ME2, USP47, PARN, NDUFB6, COXFA4,
ARL8B, GMPR, ITSN1, GON4L, DNAJC27, DMXL1, CRYZL1, C21orf58, RUNX1, ZNF391, NHLRC2, DCLRE1A, CAV2, MRPS7, GGA3, RAB27A, SSB, KLF18, TFDP2, PPA1, MTIF2, AKAP1, SEC24C, NNMT, SNRPG,
FKBPL, RAB32, MBOAT4, EIF3E, AKAP11, BHLHE40, SEC62, PIK3CA, LIMK2, CUX1, EIF1AX, ARL5A, VASN, PHGDH, ATOSA, APP, PHF10, HBP1, NOP16, HIGD2A, TRIM16L, RSRC1, MYO18B, ATP2B4, SLC39A7,
RXRB, RBX1, SMIM15, GALNT5, DCTN2, MAN2A2, TIMM9, KIAA0586, ATF7-NPFF, ATF7, USPL1, HMGB1, DDIT4, PLS1, MARCHF5, IFNAR1, HNRNPC, HDAC9, CPEB3, ATP2C1, AQP3, RTN4, RGS18, PAX6, TAOK1,
RPS6KC1, RPRD2, KIAA1191, ZBTB20, PEX12, NUDT12, METTL13, SLC12A2, DGKZ, CCDC125, UBXN8, GABPB2, GMPPA, ARRDC3, UTS2B, SKAP2, SHPRH, SH2D1A, WWP2, TRMT5, PHF12, UBE2L6, SLC25A3, PTK2, GZF1,
STRADA, IL17RA, EHD1, COX5B, ALS2, SRSF4, GCK, FAM185A, DNAJB1, DGAT2, AOC2, INPP5B, IFNGR1, FRMD4A, SESN3, RIOK1, PARPBP, NUP37, LRP10, FLCN, CAGE1, SLC22A5, SHQ1, CEP152, TTC23
